Cell type: plasma cell CD21, palatine tonsil
Species: Homo sapiens
Database: Human Reference Atlas ASCT+B tables
Located in: diffuse lymphoid tissue
Organ: palatine tonsil

Protein markers (10):
CD27, CD44, CD79A, CR2, ENTPD1, PECAM1, Plasma Cell, Podoplanin, THY1, Vimentin
